microRNA set: UBE2Q1
Species: Homo sapiens
Database: miEAA, NPInter mature

microRNAs (14):
- hsa-miR-1224-3p
- hsa-miR-1226-3p
- hsa-miR-133b
- hsa-miR-134-5p
- hsa-miR-185-3p
- hsa-miR-186-3p
- hsa-miR-296-3p
- hsa-miR-3118
- hsa-miR-326
- hsa-miR-330-3p
- hsa-miR-4306
- hsa-miR-4644
- hsa-miR-6884-5p
- hsa-miR-93-3p
